Organism: Homo sapiens
Source: DSigDB
Evidence: PubChem bioassay activity

Targets (6):
- CYP2C19 (cytochrome P450 family 2 subfamily C member 19): Potency 7.9433 uM
- CYP2C9 (cytochrome P450 family 2 subfamily C member 9): Potency 12.5893 uM
- DRD3 (dopamine receptor D3)
- EHMT2 (euchromatic histone lysine methyltransferase 2): Potency 22.3872 uM
- HTT (huntingtin)
- TSHR (thyroid stimulating hormone receptor): Potency 12.5893 uM

Compound: urapidil
